Organism: Rattus norvegicus
Source: miEAA, GO Annotations indirect mature

microRNAs (53):
rno-miR-135a-5p, rno-miR-31a-5p, rno-miR-200a-3p, rno-miR-192-5p, rno-miR-146b-5p, rno-miR-7b, rno-miR-30a-5p, rno-miR-215, rno-miR-107-3p, rno-miR-34a-5p, rno-let-7a-5p, rno-miR-103-3p, rno-miR-30c-5p, rno-miR-27a-5p, rno-miR-29a-3p, rno-miR-17-5p, rno-miR-133b-3p, rno-miR-98-5p, rno-miR-19b-3p, rno-miR-1-3p, rno-miR-208b-3p, rno-miR-338-3p, rno-miR-96-5p, rno-miR-101a-3p, rno-miR-133a-3p,
rno-miR-181a-5p, rno-miR-212-3p, rno-miR-27a-3p, rno-miR-7a-5p, rno-miR-132-3p, rno-miR-23b-5p, rno-miR-363-3p, rno-miR-290, rno-miR-146a-5p, rno-let-7d-3p, rno-miR-433-3p, rno-miR-200b-3p, rno-miR-190a-5p, rno-miR-200c-3p, rno-miR-429, rno-miR-182, rno-miR-124-3p, rno-miR-30b-5p, rno-miR-206-3p, rno-miR-93-5p, rno-miR-145-5p, rno-miR-383-5p, rno-miR-503-5p, rno-miR-18a-5p, rno-miR-141-3p,
rno-miR-9a-5p, rno-miR-21-5p, rno-miR-133a-5p

microRNA set: DNA-binding transcription activator activity, RNA polymerase II-specific (GO:0001228)
